Organism: Homo sapiens
Source: Rat Genome Database disease ontology annotations
Evidence codes: EXP inferred from experiment; IAGP association of genotype and phenotype; ISO sequence orthology

Genes annotated directly (6):
- CYB5A (cytochrome b5 type A): IAGP PMID:2107882
- CYB5R3 (cytochrome b5 reductase 3): EXP from CTD PMID:16469290; IAGP PMID:11295830; IAGP from ClinVar PMID:25741868
- CYP1A2 (cytochrome P450 family 1 subfamily A member 2): EXP from CTD PMID:12030840
- GSTM1 (glutathione S-transferase mu 1): susceptibility, ISO PMID:20562208
- HBA1 (hemoglobin subunit alpha 1): EXP from CTD PMID:3026948
- HBB (hemoglobin subunit beta): EXP from CTD PMID:15929117; IAGP from ClinVar PMID:25741868

Further genes annotated to more specific terms (2):
LOC107133510, LOC106099062

Disease: methemoglobinemia
The presence of methemoglobin in the blood, resulting in cyanosis. A small amount of methemoglobin is present in the blood normally, but injury or toxic agents convert a larger proportion of hemoglobin into methemoglobin, which does not function reversibly as an oxygen carrier. Methemoglobinemia may be due to a defect in the enzyme NADH methemoglobin reductase (an autosomal recessive trait) or to an abnormality in hemoglobin M (an autosomal dominant trait). (Dorland, 27th ed)
Identifier: DOID:10783
Synonyms: methemoglobinemias
Parent terms: is a hemoglobinopathy
Child terms with annotated genes: methemoglobinemia and ambiguous genitalia (1); Methemoglobinemia, Beta-Globin Type (3); Methemoglobinemia, Alpha-Globin Type (1); NADH Cytochrome B5 Reductase Deficiency (1); Congenital Methemoglobinemia (2)
